Organism: Homo sapiens
Source: Enrichr library PFOCR Pathways 2023
Set type: genes read from a pathway figure of a published paper
Resource: https://pfocr.wikipathways.org/

Genes (54):
- DAPK1 (death associated protein kinase 1)
- BIRC3 (baculoviral IAP repeat containing 3)
- APAF1 (apoptotic peptidase activating factor 1)
- MAP2K7 (mitogen-activated protein kinase kinase 7)
- FOSB (FosB proto-oncogene, AP-1 transcription factor subunit)
- DAXX (death domain associated protein)
- BAX (BCL2 associated X, apoptosis regulator)
- CASP3 (caspase 3)
- FOS (Fos proto-oncogene, AP-1 transcription factor subunit)
- TNF (tumor necrosis factor)
- NFKB1 (nuclear factor kappa B subunit 1)
- CASP10 (caspase 10)
- MAK (male germ cell associated kinase)
- TNFSF12 (TNF superfamily member 12)
- CASP2 (caspase 2)
- MAP3K1 (mitogen-activated protein kinase kinase kinase 1)
- MAPK8 (mitogen-activated protein kinase 8)
- CRADD (CARD and death domain containing adaptor protein)
- BIRC2 (baculoviral IAP repeat containing 2)
- CHUK (component of inhibitor of nuclear factor kappa B kinase complex)
- GAS2 (growth arrest specific 2)
- DFFB (DNA fragmentation factor subunit beta)
- ERN1 (endoplasmic reticulum to nucleus signaling 1)
- IKBKB (inhibitor of nuclear factor kappa B kinase subunit beta)
- ARHGDIB (Rho GDP dissociation inhibitor beta)
- NFKBIB (NFKB inhibitor beta)
- RIPK1 (receptor interacting serine/threonine kinase 1)
- CASP6 (caspase 6)
- CASP1 (caspase 1)
- CASP9 (caspase 9)
- FADD (Fas associated via death domain)
- FOSL1 (FOS like 1, AP-1 transcription factor subunit)
- HTRA2 (HtrA serine peptidase 2)
- JUN (Jun proto-oncogene, AP-1 transcription factor subunit)
- CYCS (cytochrome c, somatic)
- DIABLO (diablo IAP-binding mitochondrial protein)
- TNFRSF1A (TNF receptor superfamily member 1A)
- CASP12 (caspase 12 (gene/pseudogene))
- MAP2K4 (mitogen-activated protein kinase kinase 4)
- BAD (BCL2 associated agonist of cell death)
- TRADD (TNFRSF1A associated via death domain)
- DFFA (DNA fragmentation factor subunit alpha)
- CASP7 (caspase 7)
- CFLAR (CASP8 and FADD like apoptosis regulator)
- BCL2 (BCL2 apoptosis regulator)
- IKBKG (inhibitor of nuclear factor kappa B kinase regulatory subunit gamma)
- APP (amyloid beta precursor protein)
- FASLG (Fas ligand)
- NGF (nerve growth factor)
- TP53 (tumor protein p53)
- FOSL2 (FOS like 2, AP-1 transcription factor subunit)
- TNFSF10 (TNF superfamily member 10)
- TRAF2 (TNF receptor associated factor 2)
- BID (BH3 interacting domain death agonist)

Set: PMC7504089 F7
Study: PMC7504089
